WP179 Cell cycle
Homo sapiens, miEAA, miRWalk Pathways mature

microRNAs (236):
hsa-miR-130a-3p, hsa-miR-885-5p, hsa-miR-766-3p, hsa-miR-215-5p, hsa-miR-124-3p, hsa-miR-3929, hsa-miR-320b, hsa-miR-206, hsa-miR-675-5p, hsa-miR-205-5p, hsa-miR-18a-3p, hsa-miR-132-5p, hsa-let-7d-5p, hsa-miR-449b-5p, hsa-miR-212-3p, hsa-miR-324-3p, hsa-miR-365a-3p, hsa-miR-590-3p, hsa-miR-194-5p, hsa-miR-504-5p, hsa-miR-196b-5p, hsa-miR-34a-5p, hsa-miR-181b-5p, hsa-miR-130b-3p, hsa-miR-186-5p,
hsa-miR-320a-3p, hsa-miR-342-3p, hsa-let-7a-5p, hsa-miR-26a-5p, hsa-miR-182-5p, hsa-miR-744-3p, hsa-miR-30a-3p, hsa-miR-520b-3p, hsa-miR-1303, hsa-miR-34c-5p, hsa-miR-340-3p, hsa-miR-1226-3p, hsa-miR-298, hsa-miR-214-3p, hsa-miR-375-3p, hsa-miR-149-3p, hsa-miR-1-3p, hsa-miR-1296-5p, hsa-miR-1180-3p, hsa-miR-296-5p, hsa-miR-324-5p, hsa-miR-421, hsa-miR-30d-5p, hsa-miR-941, hsa-miR-132-3p,
hsa-miR-376a-3p, hsa-let-7f-5p, hsa-miR-3144-3p, hsa-miR-185-5p, hsa-miR-27a-3p, hsa-miR-106b-5p, hsa-miR-455-3p, hsa-miR-505-5p, hsa-miR-10b-5p, hsa-miR-30b-5p, hsa-miR-877-5p, hsa-miR-143-3p, hsa-miR-92a-1-5p, hsa-miR-483-3p, hsa-miR-639, hsa-miR-296-3p, hsa-miR-519d-3p, hsa-miR-137-3p, hsa-miR-378a-3p, hsa-miR-1910-5p, hsa-miR-21-5p, hsa-let-7g-5p, hsa-miR-181d-5p, hsa-miR-188-5p, hsa-miR-503-5p,
hsa-miR-101-3p, hsa-miR-125a-5p, hsa-miR-612, hsa-miR-28-5p, hsa-miR-331-3p, hsa-miR-372-3p, hsa-miR-18b-5p, hsa-miR-187-3p, hsa-miR-302d-3p, hsa-miR-342-5p, hsa-miR-519a-3p, hsa-miR-141-3p, hsa-miR-363-3p, hsa-miR-25-3p, hsa-miR-151a-3p, hsa-miR-330-3p, hsa-miR-7-5p, hsa-miR-34b-5p, hsa-let-7c-5p, hsa-miR-628-3p, hsa-miR-32-5p, hsa-miR-515-3p, hsa-miR-15a-5p, hsa-miR-501-3p, hsa-miR-148a-3p,
hsa-miR-1914-5p, hsa-miR-222-3p, hsa-miR-328-3p, hsa-miR-106a-5p, hsa-miR-362-3p, hsa-miR-302b-3p, hsa-miR-130b-5p, hsa-let-7b, hsa-miR-874-3p, hsa-miR-605-5p, hsa-miR-520a-3p, hsa-miR-197-3p, hsa-miR-744-5p, hsa-miR-151a-5p, hsa-miR-16-5p, hsa-miR-126-3p, hsa-miR-146b-5p, hsa-miR-29b-3p, hsa-miR-671-5p, hsa-miR-378a-5p, hsa-miR-150-5p, hsa-miR-92b-3p, hsa-miR-221-3p, hsa-miR-107, hsa-miR-208a-3p,
hsa-miR-31-3p, hsa-miR-429, hsa-let-7e, hsa-miR-302a-3p, hsa-miR-361-3p, hsa-miR-125b-5p, hsa-miR-138-5p, hsa-miR-30e-3p, hsa-miR-519b-3p, hsa-miR-29a-3p, hsa-miR-223-3p, hsa-miR-942-5p, hsa-miR-203a-3p, hsa-miR-877-3p, hsa-miR-654-3p, hsa-miR-218-5p, hsa-miR-501-5p, hsa-miR-615-3p, hsa-miR-93-3p, hsa-miR-374a-5p, hsa-miR-200c-3p, hsa-miR-20a-5p, hsa-miR-380-5p, hsa-miR-500a-5p, hsa-miR-657,
hsa-miR-1285-3p, hsa-miR-181a-5p, hsa-miR-30a-5p, hsa-miR-31-5p, hsa-miR-423-3p, hsa-miR-92a-3p, hsa-miR-191-5p, hsa-miR-335-5p, hsa-miR-142-3p, hsa-miR-23b-3p, hsa-miR-423-5p, hsa-miR-22-3p, hsa-miR-196a-5p, hsa-miR-208b-3p, hsa-miR-433-3p, hsa-miR-145-5p, hsa-miR-484, hsa-miR-1229-3p, hsa-miR-204-5p, hsa-miR-633, hsa-miR-449a, hsa-miR-140-5p, hsa-miR-361-5p, hsa-miR-19b-3p, hsa-miR-505-3p,
hsa-let-7i-5p, hsa-miR-26b-5p, hsa-miR-200b-3p, hsa-miR-1301-3p, hsa-miR-9-5p, hsa-let-7b-5p, hsa-miR-30c-5p, hsa-miR-935, hsa-miR-301a-3p, hsa-miR-519e-3p, hsa-miR-485-5p, hsa-miR-149-5p, hsa-miR-27b-3p, hsa-let-7e-5p, hsa-miR-103a-3p, hsa-miR-200a-3p, hsa-miR-1260b, hsa-miR-572, hsa-miR-10a-5p, hsa-miR-129-5p, hsa-miR-99a-5p, hsa-miR-199a-5p, hsa-miR-345-5p, hsa-miR-34b-3p, hsa-miR-339-5p,
hsa-miR-210-3p, hsa-miR-29c-3p, hsa-miR-608, hsa-miR-15b-5p, hsa-miR-148b-3p, hsa-miR-663a, hsa-miR-520h, hsa-miR-193a-3p, hsa-miR-450a-1-3p, hsa-miR-18a-5p, hsa-miR-519c-3p, hsa-miR-190a-5p, hsa-miR-224-5p, hsa-miR-183-5p, hsa-miR-424-5p, hsa-miR-128-3p, hsa-miR-100-5p, hsa-miR-96-5p, hsa-miR-24-3p, hsa-miR-425-5p, hsa-miR-98-5p, hsa-miR-20b-5p, hsa-miR-122-5p, hsa-miR-193b-3p, hsa-miR-192-5p,
hsa-miR-101-5p, hsa-miR-19a-3p, hsa-miR-93-5p, hsa-miR-454-3p, hsa-miR-146a-5p, hsa-miR-33a-5p, hsa-miR-99b-5p, hsa-miR-155-5p, hsa-miR-17-5p, hsa-miR-299-5p, hsa-miR-195-5p
